skeletal muscle satellite cell maintenance involved in skeletal muscle regeneration
Homo sapiens, miEAA, miRPathDB GO Biological process mature

microRNAs (5):
- hsa-miR-185-5p
- hsa-miR-26a-5p
- hsa-miR-101-3p
- hsa-miR-144-3p
- hsa-miR-27a-3p
